negative regulation of skeletal muscle cell differentiation
Rattus norvegicus, Gene Ontology annotations

Any process that stops, prevents or reduces the frequency, rate or extent of skeletal muscle cell differentiation.

Identifier: GO:2001015
Parent terms: is a negative regulation of cell differentiation; is a regulation of skeletal muscle cell differentiation
Regulates: negatively regulates skeletal muscle cell differentiation
Child terms with annotated genes: negative regulation of satellite cell differentiation (4)
Aspect: biological process
Evidence codes: IMP mutant phenotype; ISO sequence orthology

Genes annotated directly (3):
- Capn3 (calpain 3): acts upstream of or within, ISO
- Myocd (myocardin): involved in, ISO
- S100b (S100 calcium binding protein B): involved in, IMP PMID:20069545

Further genes annotated to more specific terms (4):
- Ephb1 (Eph receptor B1)
- Six4 (SIX homeobox 4)
- Mstn (myostatin)
- Akirin1 (akirin 1)
